ABC-type phytochelatin transporter activity
Candidozyma auris, Gene Ontology annotations

Enables the directed movement of a phytochelatin from one side of a membrane to the other. Phytochelatins are a group of peptides that bind metals (Cd, Zn, Cu, Pb, Hg) in thiolate coordination complexes.

Identifier: GO:0044604
Synonyms: ABC-type phytochelatin transmembrane transporter activity
Parent terms: is a ABC-type transporter activity
Aspect: molecular function
Evidence codes: IEA electronic annotation

Genes annotated directly (1):
- B9J08_002146: enables, IEA
